Organism: Homo sapiens
Source: Gene Ontology annotations
Aspect: biological process
Evidence codes: IDA direct assay

Genes annotated directly (1):
- MIR133A1 (microRNA 133a-1): involved in, IDA (occurs in mesenchymal stem cell) PMID:23069713

Further genes annotated to more specific terms (18):
ARRB2 BMP4 DHX36 EFNB2 GPER1 GSK3B KAT2A MEF2C MIR1-1 MIR145 MIR204 MIR499A MYOCD NKX2-5 TBX5 TGFB1 TGFB2 WNT3A

GO term: positive regulation of cardiocyte differentiation
Any process that activates or increases the frequency, rate or extent of cardiocyte differentiation.
Identifier: GO:1905209
Synonyms: positive regulation of cardiac cell differentiation; positive regulation of heart cell differentiation; up regulation of cardiac cell differentiation; up regulation of cardiocyte differentiation; up regulation of heart cell differentiation; up-regulation of cardiac cell differentiation
Parent terms: is a positive regulation of cell differentiation; is a positive regulation of multicellular organismal process; is a regulation of cardiocyte differentiation
Regulates: positively regulates cardiocyte differentiation
Child terms with annotated genes: positive regulation of cardioblast differentiation (4); positive regulation of cardiac vascular smooth muscle cell differentiation (3); positive regulation of cardiac muscle cell differentiation (12)
